# distal arthrogryposis type 2B3

Organism: Xenopus laevis
Source: Alliance of Genome Resources disease annotations
Evidence codes: IEA electronic annotation

A distal arthrogryposis type 2B that has material basis in heterozygous mutation in the MYH3 gene on chromosome 17p13.1.

Associated genes (2):
- myh3.L (myosin, heavy chain 3, skeletal muscle, embryonic L homeolog): implicated via orthology, IEA based on MYH3 (Hsa)
- myh3.S (myosin, heavy chain 3, skeletal muscle, embryonic S homeolog): implicated via orthology, IEA based on MYH3 (Hsa)

Identifier: DOID:0111602
Synonyms: DA2B3; distal arthrogryposis type 2B3 (Sheldon-Hall)
Parent terms: is a autosomal dominant disease; is a distal arthrogryposis type 2B
